Gene list: HMGB1
Species: Homo sapiens
Database: Harmonizome dataset Pathway Commons Protein-Protein Interactions
Description: high mobility group box 1.  (NCBI Entrez Gene Database, 3146)
Link: http://www.ncbi.nlm.nih.gov/gene/3146
Set type: interacting protein
Association: protein-protein associations from low-throughput or high-throughput protein-protein interaction data
Measurement: association by data aggregation

Genes (1568):
A1CF, AAK1, AARD, AARS1, ABCD3, ABCE1, ABCF1, ABL1, ABT1, ACACA, ACAT1, ACLY, ACO2, ACOT13, ACOT9, ACOX1, ACSL4, ACSM3, ACSS2, ACTA2, ACTB, ACTBL2, ACTG1, ACTN1, ACTN4,
ACTR1A, ACTR2, ACTR3, ADD1, ADD3, AFDN, AGER, AGFG1, AGR2, AHNAK, AIMP1, AIMP2, AK2, AKAP8, AKR1C1, ALB, ALDH18A1, ALDH1B1, ALDH3A2, ALDOA, ALKBH2, ALYREF, ANAPC10, ANKHD1, ANP32A,
ANP32B, ANPEP, ANXA1, ANXA11, ANXA2, ANXA7, AP1B1, AP2A1, AP2A2, AP2B1, AP2M1, AP2S1, AP3B1, AP3S1, APEX1, API5, APOBEC3C, APOE, APRT, APTX, AR, ARCN1, ARF1, ARF5, ARF6,
ARFGEF2, ARG1, ARHGAP1, ARHGDIB, ARHGEF1, ARID1A, ARID2, ARID3A, ARID3B, ARL1, ARL2, ARL8B, ARPC3, ARPC4, ARRB1, ASAH1, ASB1, ASB2, ASF1A, ASH2L, ASNS, ASPH, ATF2, ATIC, ATOH1,
ATP2A2, ATP5F1A, ATP5F1B, ATP5F1C, ATP5PO, ATP6V1B2, ATP6V1H, AUH, AURKA, AURKB, AZI2, AZU1, BABAM2, BACH1, BAG2, BAG6, BANF1, BCAP31, BCAS2, BCL7C, BCLAF1, BET1, BLVRB, BMP2K, BOLA2,
BPNT1, BRCA1, BRD7, BROX, BTAF1, BUD23, BYSL, BZW1, BZW2, C11orf58, C19orf53, C1orf35, C1QBP, CABIN1, CACYBP, CAD, CALCOCO2, CALR, CAMK1D, CAMK2D, CAMK2G, CAMKK2, CAMSAP3, CAND1, CAP1,
CAPG, CAPRIN1, CAPZA1, CAPZA2, CAPZB, CASP3, CAT, CAVIN1, CBS, CBX3, CCAR1, CCDC124, CCDC22, CCDC59, CCDC86, CCT2, CCT3, CCT4, CCT5, CCT6A, CCT7, CD9, CDC23, CDC42, CDC5L,
CDK1, CDK2, CDK3, CEBPB, CELF2, CENPV, CEP350, CEP55, CES2, CFL1, CGGBP1, CHAF1A, CHCHD1, CHD4, CHLSN, CHMP2A, CHRAC1, CHUK, CIRBP, CKAP4, CKAP5, CLASP1, CLIC2, CLIC5, CLNS1A,
CLOCK, CLPB, CLTA, CLTB, CLTC, CLTCL1, CMAS, CMSS1, CNBP, CNN2, CNOT1, CNOT12, CNP, COA5, COASY, COBLL1, COG1, COG4, COG6, COL1A1, COMT, COPA, COPB1, COPB2, COPE,
COPG1, COPG2, COPS2, COPS3, COPS4, COPS5, COPS6, COPS7A, COPS7B, COPS8, COPZ1, CORO1B, CORO1C, COX5B, CPNE1, CPSF1, CPSF2, CPSF3, CPSF6, CPSF7, CRCP, CREBBP, CRKL, CRMP1, CSDE1,
CSE1L, CSNK1A1, CSNK2A1, CSNK2B, CSTF1, CSTF3, CTBP1, CTCF, CTNND1, CTPS1, CTSD, CTSG, CTSH, CUL2, CUL3, CUL4A, CWC27, CWF19L1, CYCS, CYFIP1, DAB2, DARS1, DAZAP1, DBN1, DBR1,
DCD, DCTN2, DDB1, DDB2, DDOST, DDR1, DDX1, DDX17, DDX18, DDX20, DDX21, DDX39B, DDX3X, DDX3Y, DDX42, DDX46, DDX47, DDX5, DDX54, DDX55, DDX6, DECR1, DES, DFFB, DHRS2,
DHX15, DHX16, DHX30, DHX38, DHX9, DIAPH1, DIMT1, DIS3, DIS3L2, DKC1, DLAT, DLD, DLST, DNAAF5, DNAJA2, DNAJB1, DNAJC13, DNAJC8, DNAJC9, DNM2, DNMT1, DNTTIP1, DPY30, DR1, DRAP1,
DRG1, DSC1, DSG1, DSP, DSTN, DTYMK, DUS3L, DYNC1H1, DYNC1I2, DYNC1LI1, DYNC1LI2, DYNLL1, DYNLL2, E2F1, ECPAS, EDC4, EEF1B2, EEF1D, EEF1E1, EEF1G, EEF2, EFHD2, EFTUD2, EHD1, EHHADH,
EHMT1, EHMT2, EIF2S1, EIF2S2, EIF2S3, EIF3A, EIF3B, EIF3C, EIF3D, EIF3E, EIF3F, EIF3G, EIF3H, EIF3I, EIF3K, EIF3L, EIF3M, EIF4A1, EIF4A3, EIF4B, EIF4E, EIF4G1, EIF4H, EIF5, EIF5B,
ELAVL1, ELF1, ELMO1, EMD, EMG1, EML4, ENO1, EPB41, EPB41L2, EPN1, EPPK1, EPRS1, EPS15, EPS15L1, ERF, ERG28, ERH, ERI1, ERLIN1, ERLIN2, ESD, ESF1, ESRRA, ESS2, ESYT1,
ESYT2, ETS1, EWSR1, EXOC4, EXOSC1, EXOSC10, EXOSC2, EXOSC4, EXOSC5, EXOSC6, EXOSC7, EXOSC8, EXOSC9, EZR, FAM120A, FANCD2, FANCI, FARP1, FARSB, FASN, FASTKD2, FAU, FBL, FBXO22, FDFT1,
FEN1, FER, FERMT3, FIG4, FIP1L1, FIS1, FKBP4, FLG2, FLII, FLNA, FLNB, FLNC, FLOT1, FLOT2, FLYWCH1, FN1, FNTB, FOXA3, FOXC1, FOXK1, FSCN1, FTSJ3, FUBP1, FUBP3, FUS,
FXR1, FYTTD1, G3BP1, G3BP2, G6PD, GAK, GALE, GALK1, GANAB, GAPDH, GAR1, GART, GATAD2A, GCN1, GDI1, GDI2, GEMIN4, GEMIN5, GFAP, GIPC1, GLMN, GLRX3, GLUD1, GMPS, GNAI3,
GNB1L, GNE, GNL3, GNL3L, GOLGA7, GOLGB1, GP1BB, GPA33, GPATCH4, GPKOW, GPN1, GPRC5A, GRSF1, GRWD1, GSK3A, GSK3B, GSN, GSTK1, GSTO1, GSTP1, GTF2A1, GTF2B, GTF2E2, GTF2F2, GTF2I,
GTPBP1, GTPBP10, GTPBP4, GTSE1, GUF1, GYS1, H1-0, H1-1, H1-10, H1-2, H1-3, H1-4, H1-5, H2AC1, H2AZ2, H2BC1, H2BC11, H2BC12L, H3-3A, H4C6, HACD3, HADHA, HBZ, HDAC1, HDAC2,
HDAC6, HDLBP, HEATR1, HES1, HEXIM1, HEXIM2, HEY1, HIKESHI, HIP1, HK2, HKDC1, HMGA1, HMGA2, HMGB2, HMGB3, HMMR, HNF1A, HNF4A, HNRNPA0, HNRNPA1, HNRNPA2B1, HNRNPA3, HNRNPAB, HNRNPC, HNRNPD,
HNRNPDL, HNRNPF, HNRNPH1, HNRNPH2, HNRNPH3, HNRNPK, HNRNPL, HNRNPLL, HNRNPM, HNRNPR, HNRNPU, HOXA9, HOXB1, HOXB3, HOXB9, HOXC6, HOXC8, HOXC9, HOXD10, HOXD11, HOXD3, HOXD8, HOXD9, HP1BP3, HPF1,
HR, HRNR, HS2ST1, HSD17B4, HSDL2, HSP90AA1, HSP90AB1, HSP90B1, HSPA1B, HSPA4, HSPA5, HSPA8, HSPA9, HSPB1, HSPD1, HSPE1, HSPG2, HSPH1, HUWE1, IARS1, IDI1, IDS, IER3IP1, IGF2BP1, IGF2BP2,
IGF2BP3, IGF2R, IK, IKBKB, IKBKE, IKBKG, ILF2, ILF3, ILK, IMMT, IMP3, IMPDH2, INO80E, IPO4, IPO5, IPO7, IQGAP1, IQGAP2, IQGAP3, IRF2, ITGA4, ITGA5, ITGAV, ITGB1, ITSN2,
JUP, KANK2, KARS1, KCNAB1, KCNAB2, KHDRBS1, KHSRP, KIDINS220, KIF5B, KIFC1, KLC4, KLF16, KNTC1, KPNA2, KPNB1, KRT1, KRT10, KRT13, KRT14, KRT15, KRT16, KRT17, KRT18, KRT19, KRT2,
KRT31, KRT4, KRT5, KRT6A, KRT6B, KRT7, KRT77, KRT78, KRT8, KRT80, KRT9, KTN1, LAD1, LAMB2, LAP3, LARP1, LARP4B, LARS1, LASP1, LCP1, LDHA, LDHB, LENG1, LGALS1, LGALS3BP,
LGALS4, LIG3, LIMA1, LIN28B, LMNB1, LONP1, LRBA, LRIF1, LRPPRC, LRRC47, LRRC59, LSM1, LSM12, LSM14A, LSM14B, LSM2, LSM3, LSM6, LSM7, LTN1, LUC7L, LUC7L2, LUC7L3, LYPLA1, LYPLA2,
LYZ, MACF1, MACROD1, MAP1B, MAP3K11, MAP4, MAP7, MAP7D2, MAPK1, MAPK12, MAPK14, MAPK3, MAPK8, MAPRE1, MARCKS, MARCKSL1, MARK2, MARK3, MARK4, MARS1, MATR3, MAX, MAZ, MBD2, MCM2,
MCM3, MCM4, MCM5, MCM6, MDC1, MDH2, MDM2, MDN1, ME2, MECP2, MED30, MED8, MELK, METAP2, METTL17, MGME1, MGMT, MICU1, MIDEAS, MIF, MINPP1, MKI67, MLEC, MNDA, MNT,
MOGS, MORF4L2, MPG, MPHOSPH10, MPO, MPP1, MRE11, MROH1, MRPL13, MRPL43, MRPS12, MRPS2, MRPS23, MRPS28, MRPS34, MRPS6, MRPS9, MRTO4, MSANTD4, MSH2, MSH3, MSH6, MSI2, MSN, MSX1,
MTA3, MTCL3, MTDH, MTREX, MVB12A, MVP, MX1, MYBBP1A, MYH10, MYH11, MYH14, MYH9, MYL12A, MYL12B, MYL4, MYL6, MYL6B, MYO18A, MYO1B, MYO1C, MYO1E, MYO1F, MYO6, MZT2B, NAA15,
NAA38, NACA, NACA4P, NADSYN1, NAP1L1, NAPA, NAPG, NARS1, NAT10, NAV1, NAV3, NCAN, NCBP1, NCKAP1, NCOR1, NDUFA2, NDUFA5, NDUFA9, NDUFS1, NDUFS3, NDUFV2, NECAP2, NEDD4, NEFM, NELFA,
NELFB, NELFCD, NEUROD6, NFATC2, NFATC2IP, NFIA, NFIC, NFKB1, NFKB2, NGEF, NHP2, NME1, NME2, NMT1, NOA1, NOB1, NOC4L, NOLC1, NONO, NOP2, NOP56, NOP58, NOP9, NPLOC4, NPM1,
NQO2, NR2F1, NR2F2, NR2F6, NR3C1, NSUN2, NTPCR, NUAK1, NUCLEOLIN, NUDC, NUDT16, NUDT21, NUMA1, NUP155, NUP188, NUP205, NUP210, NUP50, NUSAP1, NXF1, OLA1, OSBP, OXSR1, P4HB, PA2G4,
PABPC1, PABPC4, PABPN1, PAFAH1B2, PAFAH1B3, PAICS, PARP1, PARP2, PATL1, PATZ1, PBXIP1, PCBP1, PCBP2, PCM1, PCNA, PDAP1, PDCD10, PDCD5, PDCD6, PDCD6IP, PDCD7, PDF, PDHA1, PDHB, PDIA3,
PDIA4, PDIA6, PDLIM5, PDPK1, PDXK, PECR, PEG10, PEG3, PELP1, PES1, PFDN2, PFKFB2, PFKL, PFKM, PFKP, PFN1, PGAM5, PGD, PGK1, PGR, PHB1, PHF5A, PHGDH, PI4KA, PICALM,
PIGK, PIM1, PIP4K2A, PIP4K2C, PKM, PKN1, PKN2, PKNOX1, PLA2G4A, PLAT, PLCD3, PLEC, PLEK2, PLG, PLIN3, PLK1, PLOD1, PLS1, PLS3, PMVK, PNKP, PNP, POLB, POLD1, POLD2,
POLD3, POLE2, POLG, POLG2, POLR1A, POLR1C, POLR2A, POLR2B, POLR2C, POLR2E, POLR2H, POLR3A, POLR3B, POLR3C, POLR3D, POLR3E, POLR3F, POLRMT, POP1, POP5, POU2F1, POU5F1, PPIA, PPIB, PPID,
PPIH, PPIL1, PPL, PPP1CA, PPP1CB, PPP1CC, PPP1R10, PPP1R8, PPP2CA, PPP2R1A, PPP2R3A, PPP6R3, PPT1, PRC1, PRDM16, PRDX1, PRDX3, PRDX6, PRKAA1, PRKAA2, PRKAB1, PRKAB2, PRKACA, PRKAG1, PRKAG2,
PRKCA, PRKCB, PRKCD, PRKCSH, PRKDC, PRMT1, PRMT5, PRP4K, PRPF19, PRPF31, PRPF4, PRPF6, PRPF8, PRPS2, PRRC2A, PSEN1, PSIP1, PSMA2, PSMA3, PSMA4, PSMA5, PSMA6, PSMA7, PSMB1, PSMB2,
PSMB3, PSMB4, PSMB5, PSMB6, PSMC1, PSMC2, PSMC3, PSMC4, PSMC5, PSMC6, PSMD1, PSMD11, PSMD12, PSMD13, PSMD2, PSMD3, PSMD4, PSMD9, PSMG1, PSMG2, PSPC1, PTBP1, PTBP3, PTER, PTGES3,
PTK2B, PTMS, PTPN11, PTPRZ1, PUF60, PUS1, PUS7, PYGB, PYGM, QARS, QKI, RAB10, RAB11A, RAB11B, RAB1A, RAB23, RAB35, RAB5B, RAB5C, RAB7A, RAB8B, RABAC1, RAC1, RAC2, RAC3,
RACK1, RAD23B, RAD50, RAE1, RAG1, RALY, RAMAC, RAN, RANBP1, RANBP2, RANGAP1, RAP1B, RAP2B, RARS1, RASAL3, RASSF4, RB1, RBBP4, RBBP7, RBFOX2, RBM10, RBM12, RBM14, RBM15, RBM19,
RBM27, RBM28, RBM3, RBM39, RBM4, RBM42, RBMS1, RBMX, RBPJ, RCBTB1, RCC1, RCC2, RECQL, RELA, REPIN1, RER1, RFC1, RFC2, RFC3, RFC4, RFC5, RFX1, RHOA, RHOB, RHOC,
RIF1, RNASE3, RNASEH1, RNH1, RNMT, RNPC3, RPA1, RPA2, RPA3, RPL10, RPL10A, RPL11, RPL12, RPL13, RPL13A, RPL14, RPL15, RPL17, RPL18, RPL18A, RPL19, RPL21, RPL22, RPL23, RPL23A,
RPL24, RPL26, RPL26L1, RPL27, RPL27A, RPL28, RPL29, RPL3, RPL30, RPL31, RPL32, RPL35, RPL35A, RPL36, RPL36A, RPL37, RPL37A, RPL38, RPL4, RPL5, RPL6, RPL7, RPL7A, RPL8, RPLP0,
RPLP1, RPLP2, RPN1, RPN2, RPP30, RPRD1A, RPS10, RPS11, RPS12, RPS13, RPS14, RPS15, RPS15A, RPS16, RPS17, RPS18, RPS19, RPS19BP1, RPS2, RPS20, RPS21, RPS23, RPS24, RPS25, RPS26,
RPS27, RPS28, RPS29, RPS3, RPS3A, RPS4X, RPS4Y1, RPS4Y2, RPS5, RPS6, RPS6KA1, RPS6KA2, RPS6KA3, RPS6KA4, RPS6KA6, RPS7, RPS8, RPS9, RPSA, RPUSD3, RRBP1, RRP12, RSL1D1, RSU1, RTCB,
RTRAF, RUVBL1, RUVBL2, S100A7, S100A8, S100A9, SACK1D, SAP130, SAR1A, SAR1B, SARS1, SART1, SART3, SATB1, SCAF11, SCAF4, SCAP, SCP2, SCRIB, SDAD1, SEC16A, SEC22B, SEC23A, SEC23B, SEC24B,
SEC24C, SEC31A, SEC61B, SEPTIN2, SEPTIN7, SEPTIN9, SERBP1, SERPINB1, SERPINB6, SERPINE1, SET, SF1, SF3A1, SF3A3, SF3B1, SF3B2, SF3B3, SF3B4, SF3B5, SFPQ, SGPL1, SGTA, SIK2, SIK3, SIN3B,
SIPA1, SIX5, SKA3, SLC25A1, SLC2A1, SLC3A2, SLIRP, SMAP2, SMARCA4, SMARCA5, SMARCAL1, SMARCB1, SMARCC1, SMARCC2, SMARCE1, SMC4, SMCHD1, SMG1, SMU1, SNAP23, SNAP29, SND1, SNRNP200, SNRNP35, SNRNP70,
SNRPA, SNRPA1, SNRPB, SNRPB2, SNRPC, SNRPD1, SNRPD2, SNRPD3, SNRPE, SNU13, SNX2, SNX3, SOX15, SOX18, SP1, SP3, SPATS2L, SPI1, SPR, SPTAN1, SPTBN1, SQSTM1, SREK1, SRI, SRM,
SRP14, SRP19, SRP68, SRP72, SRP9, SRPK1, SRPRA, SRRT, SRSF1, SRSF11, SRSF2, SRSF3, SRSF4, SRSF5, SRSF6, SRSF7, SRSF9, SSB, SSBP1, SSRP1, ST13, ST13P4, STARD10, STAT1, STAT3,
STAT5B, STAU1, STIP1, STK10, STK3, STK4, STOM, STON2, STRAP, STRN3, STX4, STXBP3, SUB1, SUMO2, SUPT16H, SUPT5H, SUPV3L1, SURF4, SYK, SYNCRIP, SYNE1, TAF1, TAF15, TAGLN2, TALDO1,
TANK, TARDBP, TARS1, TBC1D15, TBK1, TBKBP1, TBL2, TBP, TCEANC2, TCP1, TDP1, TERF2, TERF2IP, TF, TFAM, TFAP4, TFB2M, TFCP2, TFCP2L1, TFE3, TFG, TFPI, TFRC, TGIF1, TGM2,
TGM3, THAP11, THOC2, THRAP3, THYN1, TIA1, TIAL1, TIMM13, TIMM44, TJP1, TJP2, TK1, TKFC, TKT, TLE1, TLE2, TLE5, TLN1, TLR2, TLR4, TMED10, TMED2, TMED9, TMEM214, TMPO,
TNIK, TNK1, TNK2, TNPO1, TNPO2, TNRC6C, TOP1, TOP2A, TOPBP1, TOX4, TP53, TP53BP1, TP53I3, TP63, TP73, TPM2, TPM3, TPR, TPT1, TRA2B, TRAP1, TRIM25, TRIM28, TRIM33, TRIP11,
TRMT112, TRMT2A, TRMT6, TRMT61A, TSLIG2, TSLIG3A, TSLIG3B, TSN, TSR1, TTC39B, TTC9C, TTF2, TTLL12, TTN, TUBA1A, TUBA1B, TUBA1C, TUBA4A, TUBB, TUBB4B, TUBB6, TUFM, TXN, TYMS, U2AF1,
U2AF2, U2SURP, UBA1, UBA52, UBAP2L, UBC, UBE2L3, UBE2M, UBE2N, UBE2NL, UBE2O, UBL5, UBP1, UBQLN1, UBR4, UBXN1, UHRF1, UHRF2, ULK3, UNC119, UNC45A, UPF1, UPF2, USF2, USP10,
USP15, USP39, USP7, UTP18, VAC14, VAMP8, VAPA, VARS2, VASP, VAT1, VCAM1, VCL, VCP, VDAC1, VPS26A, VPS28, VPS35, VRK1, VSNL1, WDR11, WDR36, WDR41, WDR48, WIZ, XPA,
XPC, XPO1, XPO5, XPO7, XPOT, XRCC1, XRCC5, XRCC6, XRN2, YARS1, YBEY, YBX1, YBX3, YEATS2, YES1, YIPF1, YKT6, YTHDF2, YWHAB, YWHAE, YWHAG, YWHAH, YWHAQ, YWHAZ, ZBTB7A,
ZBTB7B, ZC2HC1A, ZC3H15, ZC3H4, ZC3HAV1, ZFP36, ZFP91, ZHX3, ZMAT5, ZNF24, ZNF335, ZNF462, ZNF768, ZNF787, ZRANB2, ZW10, ZYX, ZZZ3
